# tyrosine 3-monooxygenase activity

Organism: Canis lupus familiaris
Source: Gene Ontology annotations
Aspect: molecular function
Evidence codes: IBA biological aspect of ancestor; IEA electronic annotation; ISS sequence or structural similarity

Catalysis of the reaction: L-tyrosine + tetrahydrobiopterin + O2 = 3,4-dihydroxy-L-phenylalanine + 4-alpha-hydroxytetrahydrobiopterin + H2O.

Genes annotated directly (1):
- TH (tyrosine hydroxylase): enables, IEA; IBA; ISS

Identifier: GO:0004511
Synonyms: tyrosine 3-hydroxylase activity; tyrosine hydroxylase activity
Parent terms: is a oxidoreductase activity, acting on paired donors, with incorporation or reduction of molecular oxygen, reduced pteridine as one donor, and incorporation of one atom of oxygen
